ADI1 (Saccharomyces cerevisiae): relations recorded in curated interaction databases

ADI1 interacts with CCR4 (BioGRID) [PMID 29158339]; COQ9 (BioGRID) [PMID 28539364]; NAB2 (BioGRID) [PMID 19840948].